Organism: Caenorhabditis elegans
Source: WormEnrichr library GO Biological Process GeneRIF
Set type: genes linked to the term through PubMed papers that mention both

Genes (25):
cdc-42 ced-1 ced-10 ced-12 ced-3 ced-4 ced-5 ced-7 ced-9 cep-1 csp-1 djr-1.1 egl-1 lin-28 lin-3 lst-4 mev-1 mpk-1 mtm-1 nrf-5 pat-2 pdr-1 rab-5 tbc-2 ubr-1

Gene list: regulation of apoptotic signaling pathway (GO:2001233)
